Organism: Rattus norvegicus
Source: Rat Genome Database disease ontology annotations
Evidence codes: ISO sequence orthology

Genes annotated directly (1):
- Fgd1 (FYVE, RhoGEF and PH domain containing 1): ISO from CTD PMID:10930571; ISO from ClinVar PMID:10930571

Disease: Aarskog syndrome
A syndrome characterized by facial, limbs and genital anomalies, and a disproportionate acromelic short stature.
Identifier: DOID:0111824
Synonyms: Aarskog disease; Aarskog-Scott syndrome; AAS; Facio-Digito-Genital Dysplasia; faciodigitogenital syndrome; faciogenital dysplasia
Parent terms: is a congenital heart disease; is a syndrome; is a Congenital Hand Deformities; is a Dwarfism
Child terms with annotated genes: X-linked Aarskog syndrome (1)
